Organism: Homo sapiens
Source: Harmonizome dataset Pathway Commons Protein-Protein Interactions
Set type: interacting protein
Association: protein-protein associations from low-throughput or high-throughput protein-protein interaction data
Measurement: association by data aggregation

Genes (718):
ESYT1, RAB2A, CLASP2, VOPP1, ATP6V0C, SHBG, ANAPC7, RPN2, FIG4, CEP170B, SPC24, STK39, ECSIT, EBAG9, FERMT1, MYH14, PLEK2, STAT3, NIPSNAP2, ZWILCH, SNX27, BLOC1S2, TMOD2, PRKAA1, BZW1,
RAN, MOSPD2, RIN1, CDC42BPB, ARCN1, TBC1D17, EXOC1, SCCPDH, MAPK1, KRT17, SNX4, TBC1D15, VPS29, MAPK3, AP3D1, SNX14, SCP2, EPB41L2, DSN1, RAP2B, TPM1, HAP1, WDR62, CPLX1, UBC,
YIF1A, CIB1, UCK2, MET, SMC4, COPS4, CMYA5, SNX2, CALCOCO1, NAPA, AHNAK, SEC22B, SNX7, ANKFY1, STAT1, SYNJ2BP, SGK3, VPS16, ARAP3, SNAP29, BICD2, TBC1D10B, SNAP25, SCAMP3, MAP2K2,
KIF5C, HIP1R, WLS, VAPB, SNTB2, PGAM5, HAX1, CSNK2A2, SMAD2, CLN5, MYOF, NUDC, EHD1, NF1, ZWINT, DUSP23, TSPAN8, ZFPL1, SNX9, USE1, ARFGEF2, ACSL3, NEURL4, CLCN7, FGD4,
PSEN1, SNX6, SLC30A9, GDI2, SMG1, CNN2, SH3BP1, SPTBN1, CDC42BPA, GBA1, EPCAM, LGALS3, RAB1A, SEPTIN2, TTI1, TAP2, TPM3, SPTAN1, SH3GLB1, EXOC7, PITPNB, RANGAP1, CDH1, ACSF2, VPS26A,
PITPNA, UNC93B1, PGAM1, NAA15, ILK, STX18, COPB1, EXOC4, PTPN1, VPS28, TELO2, G3BP1, SNX17, COPZ1, DYNLRB1, ITGB4, MIS12, PIGS, EPB41L5, MYH3, ARHGEF1, PDZD8, TPD52L2, ARHGEF26, DTYMK,
SPAG5, PTK2, TMEM33, MARCKSL1, ATP6V1E1, SNAP23, CDC23, RIC8A, ARAF, SRPK1, HADHA, CEP170, GOSR1, ERAP1, AP3M1, IQGAP1, GAPVD1, MX1, SHD, ARHGAP8, NRAS, ATP6V1B2, PTP4A1, ERGIC1, DYNC1LI2,
BLOC1S6, ARF4, TOR1A, SNX5, RHOA, TFRC, AP3B1, AP2A1, NIBAN2, PITPNM1, PPP1CA, TNK1, ACP1, LEMD3, STK38, STX12, HOOK1, ZW10, SRP54, GM2A, ERLIN2, PCM1, YWHAE, ARL1, PRKDC,
FLII, CYTH1, KAT5, NKIRAS2, LRRC59, STAT5B, RPN1, IST1, TRAPPC3, HADHB, BLOC1S4, KLC2, B3GAT3, TBC1D4, NSDHL, PIK3R1, CYTH3, HLA-A, CALM1, ARF5, NEDD1, RB1, CHMP4B, BIN1, STXBP5,
LBR, HLA-H, PCTP, SAR1A, RHOT2, VTA1, ABR, GRTP1, CSNK1D, ZNF106, CDC42, SRP72, VPS18, SEC61G, DOCK9, MOB1B, PRKACA, KLC1, NDC80, CAPZB, CISD2, LRPPRC, DES, CTSA, TGFBRAP1,
SQOR, SYK, XPO4, ARHGEF10L, USP9X, SPC25, HIP1, KHDRBS1, HAUS3, STXBP2, DNM1L, TPM2, GOSR2, WASHC4, LRBA, MAPKAPK2, LAMP2, MYH9, NSF, BLOC1S3, RHOG, SKP1, TSC1, ARL2, STX7,
SGF29, NEK6, LIN7C, ERBIN, MON2, RAB18, LYN, DRG1, PTK2B, SFT2D2, ENO3, ACADVL, DYNC1LI1, PLEKHF2, OSBPL8, NIPSNAP1, MAPK14, ADD1, RABL2A, CLTA, TOMM70, CLPB, NPR1, BNIPL, STOML2,
RAB3GAP2, VPS52, HLA-B, RNF13, PPP2R2A, URGCP, RUFY1, WDFY1, STX3, WASH2P, PMF1, RAB8A, ETHE1, SCYL1, RAC1, ANXA6, SEC31A, PLLP, EPS15L1, RPS6KA1, NUF2, NAPG, STX4, HSDL2, LAMP1,
SMAD4, HERC2, MCM2, DOCK5, LGALS4, KAT7, KIFC1, ATP6V1A, PLIN3, RAB5B, DIAPH1, RPS6KA3, SH3GLB2, OSBPL3, SNF8, ERBB3, RAB7A, KPNB1, SELENBP1, SMC3, ATR, ITPK1, RPS6KA5, BEGAIN, VAPA,
HGS, ARFGEF1, SNX15, ACTN2, RHOF, RAB43, ANXA9, XPO1, CDK2, SIGMAR1, PHLDB1, CASK, SEPTIN9, PLA2G4A, SEC61B, ARL5A, TRIM28, EXOC6, CEP170P1, STAT5A, CTNND1, RABGEF1, PPM1B, RAB5A, ADRM1,
TBC1D1, SH3GL2, SNX8, SCAMP1, MYO18A, STARD10, GOLIM4, VPS25, GNA11, EEF1G, RAB35, FAR2, COPB2, BLOC1S1, STAM, ST7, DNAJC6, SACM1L, HSPA8, WASHC5, SCAMP4, ARHGAP18, RINT1, SEL1L, ITGA6,
TAGLN2, LAMA2, CDC42SE2, MYO6, XPOT, NEDD9, CLIC1, SEPTIN11, NEK9, RPS6KA4, CNOT9, PRKAR2A, UBE2N, FAM114A1, RABEP1, TTC19, RBX1, DSTN, PRKAG1, SLC25A3, GALC, CHP1, TRAPPC5, KIF11, PIK3R4,
NEU1, SEC61A1, RAC2, PICK1, CDK5, FASN, EPHB2, PHLDA2, CUX1, TMEM109, DDR1, PRKAB1, ATP6V1C2, STEAP3, USO1, CHEK1, ELMO3, CDC42BPG, MAPK13, ZC3H15, SPTB, MAP1S, LANCL1, SDF4, GOLGA7,
RAB1B, SPP1, SLC25A5, HOOK2, PIBF1, CTNNB1, ACAP2, GOLT1B, CHMP6, TAOK1, DYNC1I2, LLGL2, AP1B1, G6PD, RMND1, YKT6, LAMC1, PTGES2, COG4, COG3, BZW2, CAB39, DOCK1, PDCD4, GTPBP1,
EXPH5, VAMP3, SLC25A1, TMED1, NCSTN, PACSIN2, RALY, VASP, WDFY3, OXSR1, GNPAT, ARL8B, CAPZA1, SCARB2, GOLPH3L, CDK1, RAP1GDS1, CYFIP1, RANBP1, DYSF, NUDT4, HMMR, IMMT, GOLPH3, ARHGEF2,
ARHGAP1, SERPINB6, FNBP1L, NTPCR, GOPC, ELP1, PPT1, COPE, PKM, RAB11A, CDK11A, SH2D3A, CPT1A, CD9, CALR, RETREG1, ATP6V1D, DCTN2, SMC1A, PHKA2, BCAP31, STARD7, SEPTIN8, PDS5A, BAIAP2,
HSD17B4, AP2A2, NAGLU, CKAP5, DYNC1H1, STX5, PLEC, EXOC8, AP2M1, ECPAS, RRAS, FDFT1, POTEE, TRAPPC4, STX17, BUB1, SFXN1, LRRK2, SGPL1, ARL6IP1, RAP1A, HAUS1, RSU1, NACA, KRAS,
SCFD2, ACSL5, RABL6, RAB9A, ITGB1, RGS7, ARF6, EGFR, CLTC, VSNL1, GAPDH, BLOC1S5, PHLDA3, VPS35, KLC4, TBC1D9B, DNM2, PCYT1A, PFKL, SEPTIN7, NAAA, SNX12, TAP1, ACBD5, DUSP3,
ARF3, VPS45, STXBP3, PFKP, AP3S1, GBF1, MYO1E, PSAP, ARFRP1, COPA, NF2, KNTC1, RAB20, SRP9, VPS37B, ACTB, XPO7, PTPN9, DTNBP1, PLEKHA1, LDHA, GPRASP1, VPS36, RCN1, PLS1,
SLC14A2, PDS5B, ATP1A1, TTC39B, JAK1, VPS33A, ARHGAP17, LAMTOR3, NSL1, PHGDH, TPD52, MTOR, CYTH2, ARL15, KIF5B, MAD2L1, OSBPL11, ATP6V1H, AP1S1, CHMP2A, IQGAP3, MVB12A, SCAMP2, CFL1, ALDH1B1,
SNX13, EHD4, ROCK1, RHOT1, VPS51, PHB1, ABI1, SNX3, CSE1L, RALA, PCYOX1, NCAPG, TM9SF1, BNIP1, TRIM63, VRK1, MAP2K4, PKN2, COG5, MVP, YWHAZ, FANCI, SEPTIN10, RAB25, AGK,
EXOC3, LRP12, TAOK3, ADAP1, OSBP, DOP1B, DYNLL1, TJP2, AIP, DST, REPS1, DGKQ, GADD45GIP1, RAB13, AGPS, SSRP1, LSG1, PTPN6, IRF9, RAB21, SUMO2, CDIPT, EXOC2, TLN1, FGD3,
MYH7, RHEB, ODF2L, CUL3, RALB, TXLNA, RRAS2, FNTA, GSK3B, STAT6, KIFC3, GNAQ, GPRC5A, SARNP, VPS11, TNFAIP8, KNL1, VAC14, HNRNPU, APPL2, VPS33B, VPS39, TUBGCP2, MAPK8, SSBP1,
TMOD3, EXOC5, MAP2K3, BUB1B, AKT1, RAB6A, ATG3, TRPV1, ERGIC2, AP2B1, SLC25A24, MACF1, HTT, GCN1, ADD3, TSG101, SNX1, PPP2R1B

Set: SNAPIN
SNAP-associated protein. The protein encoded by this gene is a coiled-coil-forming protein that associates with the SNARE (soluble N-ethylmaleimide-sensitive fusion protein attachment protein receptor) complex of proteins and the BLOC-1 (biogenesis of lysosome-related organelles) complex. Biochemical studies have identified additional binding partners. As part of the SNARE complex, it is required for vesicle docking and fusion and regulates neurotransmitter release. The BLOC-1 complex is required for the biogenesis of specialized organelles such as melanosomes and platelet dense granules. Mutations in gene products that form the BLOC-1 complex have been identified in mouse strains that are models of Hermansky-Pudlak syndrome. Alternative splicing results in multiple transcript variants. [provided by RefSeq, Jun 2012] (NCBI Entrez Gene Database, 23557)
Link: http://www.ncbi.nlm.nih.gov/gene/23557
